# Year ended full time education 22501 raw

Organism: Homo sapiens
Source: Enrichr library UK Biobank GWAS v1
Set type: genes mapped to variants associated with a trait
Resource: https://www.ukbiobank.ac.uk/tag/gwas/

Genes (16):
DBN1, LPCAT4, NSF, DCC, CRHR1, IP6K2, FAM182B, CELF4, POU3F2, ARL17B, PCDH17, AKIRIN2, DAG1, SKIDA1, SULT4A1, H4C5
